# histone H4K8 acetyltransferase activity

Organism: Sus scrofa
Source: Gene Ontology annotations
Aspect: molecular function
Evidence codes: IEA electronic annotation

Catalysis of the reaction: acetyl-CoA + histone H4 L-lysine (position 8) = CoA + histone H4 N6-acetyl-L-lysine (position 8).

Genes annotated directly (1):
- ING3 (inhibitor of growth family member 3): enables, IEA

Genes annotated directly: contributes to, IEA (5):
BRPF3, MEAF6, BRD1, JADE1, ACRBP

Identifier: GO:0043996
Synonyms: histone acetylase activity (H4-K8 specific); histone acetyltransferase activity (H4-K8 specific); histone lysine N-acetyltransferase activity (H4-K8 specific)
Parent terms: is a histone H4 acetyltransferase activity
